magnocellular (medial) division of MD
Homo sapiens, Harmonizome dataset Allen Brain Atlas Prenatal Human Brain Tissue Gene Expression Profiles

Set type: tissue
Association: gene-tissue associations by differential expression of gene across tissues
Measurement: gene expression by microarray

High expression (1640):
ZXDB, FAM225B, ZNF354A, SIK2, NOXA1, S1PR3, IER3, COX10, KCNH6, CHST1, PLAAT2, IGSF21, FIGN, TRPV3, PP12613, COL23A1, KLHL5, PIGC, OLFM1, SMIM43, GNL3L, DNAH14, HIPK4, RAB3C, ADAT3,
KRTAP25-1, LINC01011, ZNF771, PKDCC, PFKL, SH2D5, EFR3B, DENND1B, ATP6V1G3, RNF220, MAN1C1, ADM2, C1orf198, QRFPR, CLEC11A, FLJ34521, MSLNL, GRB14, FUT6, SLC14A2, CHRD, SLFN14, COPRS, CTNS, LHX9,
HDGFL1, WLS, KCNQ3, KCNH4, FADS3, MAN2A1, OPRM1, SLC25A15, PKP4, TPD52, LOC100128843, HOXD13, C2CD4C, CPNE4, ENDOV, NKD1, PRORSD1P, HSD11B2, RENBP, M1AP, FER, CIBAR1, LRRTM3, MYO3B, TUFT1,
PLEKHG5, LCE3D, VWCE, TMC6, LOC642661, ZNF300, ITPKC, CARMIL2, CDK10, FAAP100, L3MBTL1, REX1BD, POU2F3, GBX2, GALNT18, RGMB, C11orf87, GJA8, ANOS1, WDR77, GFPT2, RTL3, ST3GAL3, ABLIM1, KPLCE,
WDSUB1, B3GNT3, SRSF12, MYOM2, FAM185A, FGF19, ZSWIM3, CACNA2D3, NPRL3, HTR7P1, UGT1A9, R3HDM1, SLC48A1, MATCAP1, PAX8-AS1, PPFIA3, OR5A2, BMP2, ZFP42, NAP1L6P, PPM1N, ZNF319, MYBPC3, S1PR2, FAAH,
METTL2B, TCF7L2, CIT, BIN1, KCNJ8, HOXD8, TRIM64EP, ABHD12B, RNF19B, SYT9, INAFM1, RELT, GNL2, RAB3A, CRTAC1, TMEM52, LINC00324, COMTD1, WT1-AS, B3GAT1, ZSCAN1, KDM4D, CCDC184, TSKS, ELFN1,
LINC01547, MGA, CALML3, EHD4, STX4, PDZRN4, ZBTB8B, MC3R, MAN1B1-DT, RASGRP4, LOC644135, ATG14, GIT1, FKBP8, HGD, MTNR1A, LOC100129104, FCMR, FBLIM1, CCNQ, MYBPC2, TNNI3K, RHEBL1, MTCH1, OAS1,
FSCB, IGFBP5, GBA2, STARD10, CACNG5, KCTD2, SLC1A4, WASH2P, APRG1, GRB10, RHOXF2B, SLC66A2, RRAGB, MIEF2, DGKZ, GNAZ, C1orf159, STAG3, VWC2L, WDR17, PPP1R13B, BTBD6, MFF, TUBB8, HOXC12,
TMCC2, MYSM1, ATG16L2, MATN3, NPTXR, GGTA1P, LY6H, TES, C20orf204, PGAP6, C8G, SIGLEC6, SPATC1L, VPS8, TANC1, MRPS31, ANKRD13D, TNIP3, WNK3, KRT18P65, NEK7, FAM20C, MEF2A, OR1G1, ZFHX2,
TEX38, RIPPLY1, SBK1, RGS19, SPATA20, FAM174B, NSG2, LOC643797, PRNP, MMAB, DGCR5, DOK1, RUNDC3A, CST7, RSPO4, RSRC1, EVL, C1orf53, ABR, SPRY1, NOL3, ZP3, MGAT4B, TRPC1, SNHG11,
CCDC24, TMEM250, GALR1, XRRA1, DOK4, B3GLCT, OPRK1, MIIP, KRT78, PSD2, AAGAB, NAGLU, DNAAF9, TTC39C, TGIF2LX, CCM2, RIMS2, NAAA, LRRC45, FKBP1B, TUBA3D, IL13, FNDC4, PRRG4, XKR9,
PRKAR1B, HSD3B7, DUOX1, NSD2, JCAD, CHGB, PRKCQ, IGHG2, CRYBG2, SLC27A3, CLYBL, GOLGA1, CYP4F8, SCAPER, RNF125, TC2N, KRT18, PPP1R18, TRDN, ABHD8, GPRIN2, SETD5, CSDC2, ZDHHC22, PANK3,
FBXL16, MRPL46, ARK2C, PPY2P, SEPTIN4, RGS16, SLC25A41, ZNF75D, CDR2L, NRN1, KRT86, GBA3, TARBP2, OPN1SW, PIP5KL1, PRTN3, CFAP36, FZD10, OR4D9, RASSF7, MESP1, IKZF4, ABHD11, FAM225A, PARM1,
SLC22A20P, TPK1, UBE2Z, EPCIP, RAB11FIP4, MIA3, KANK3, HTT, ECH1, FYRD1, PANX3, DEAF1, CCNQP1, PUSL1, B3GALNT1, C22orf46P, CEBPB, EPHA1, PRSS27, PDP2, CLMN, GLYATL1P2, OR2L3, ARTN, EIF4G2,
SYNPO2, PLOD3, SAMD5, TNFSF12, LRRFIP2, MFSD12, TNFRSF13C, KCMF1, UPP1, TSPAN32, MRI1, TRH, BRI3BP, TOLLIP, LOC100129781, PLEKHB1, FLJ22184, SLC34A3, CCDC148, ADAM29, PTP4A3, ZFP30, CRH, DDHD2, PRMT2,
BCAT1, NTNG1, ZNF423, CCL27, TMEM158, EGLN2, TFF1, RHOXF2, RALGDS, UBE2M, PRELID1P1, KIAA0930, MGC12916, TAB3, TESK1, KCNJ1, ENTREP3, COA8, ADRA2B, RPH3A, NQO1, POLR1HASP, TRPM6, SHPK, PRB4,
STX11, ADGRF3, ATG4A, CDC42EP2, IFFO2, OR5K1, CD247, PPP4R4, C5orf52, MRNIP, PLEKHJ1, VMO1, MZB1, SLC37A1, GNG4, GDPD5, NEGR1, RNF215, STRA13, TSR3, SH2D3C, RHOH, EID2B, MECOM, LRRC69,
UNC13A, CREB3L3, SLC25A5-AS1, FBLN5, DGCR6L, TRABD2A, SUMO3, ADGRA1, PRKCD, DPP10, BRINP1, SPOCK1, NR2F6, KRTAP5-4, PPOX, NUP50, LOC388692, C19orf12, HK1, CLCN2, PPM1J, TP53AIP1, MYH2, METTL5, ISYNA1,
PPY, KITLG, RAB33B, SLITRK6, CRYGA, ENHO, B3GNT4, TP53I3, MAP3K9, C17orf67, ZNF853, ADCY10, SYNDIG1L, ASCL4, SLC35C1, FLJ32790, SETSIP, STYK1, HSD11B1L, PRRT2, ADGRD1, DNLZ, SH3BP4, ULK2, NEU2,
POTEF, GRIN3A, KCNK3, IGFBP6, RHEX, ANXA3, STK25, GABRR1, QPCTL, RTP1, IRF8, RORC, SAP130, S100A12, LINC02716, KRT39, PI4K2A, ORAI2, FER1L4, PLPP7, PROX1, SIN3B, RFNG, QTGAL, TMOD4,
HACD1, PLCG2, SLC38A8, EMD, HSBP1, PRR5, B3GALT4, AGBL5, CIBAR1P2, LINC02873, NUDT14, EPHX1, CHKA, NOTCH4, FZD10-AS1, SNN, VTCN1, LRRC73, HMGCS1, ZSCAN4, PIM3, MEIS3, LEF1, PROCA1, INS,
ZFHX4-AS1, KRTAP5-5, DND1P2, SLC68A1, MYOT, FRY, HRAS, RGPD4-DT, LINC01128, TPD52L1, LIN37, CSMD2, PRIMA1, SEMA4A, CA10, PBX4, NAGS, GALNT14, IRF5, CD83, OR2L2, ST20, SSH3, CDR2, HERC2P2,
P2RX5, TMEM163, SEZ6L2, KAZALD1, DEFA3, NEBL, RFLNA, TMSB10, SYNGR3, PTBP3, RASSF5, ATOSB, BAD, GOLGA2P11, CNRIP1, OTUB2, MYO1C, NMBR, GRK5, CD8B, PCNX3, ZFYVE21, ANKRD31, GPC1, AKAP5,
CSH1, ZSCAN12, FBXL15, SLC6A8, EHBP1L1, TDRD6, TECPR2, TOMM40L, MREG, PRKAB2, CYTH3, APCS, ATG4B, HTR7, NRXN2, APOA1, IQCH, OR6X1, PLPP1, ZCCHC18, FUT1, PAK6, EPB41L4B, TBC1D10A, ITGA3,
SH3GLB1, LRRC75B, ATG9B, FCF1, CTXN3, ZDHHC1, OTULINL, SCHIP1, DRD2, ACTR3C, FBXW9, FAM241B, UBE2MP1, OIP5-AS1, CYP4B1, CHRFAM7A, ITGB1BP2, PCGF1, FGF17, SH3BP5, STPG1, CYB561A3, PABPC5, CIZ1, ANKRD20A3P,
P2RX1, BCL3, TLCD3B, CCDC92, RNF145, IRF3, C6orf52, MTFMT, DUSP6, SLC6A12, LOC646513, LOC392145, FAM120A2P, NSUN5P1, C11orf24, RXFP4, FBXL2, LRFN5, AP1S3, ELAVL3, CRIP2, UBE2E2, VWA1, SH2D3A, MBP,
GLTP, PTPN5, NICN1, GNAS, BBS7, SLC25A10, ZCCHC12, SLC71A3P, TMEFF2, PAX1, ATXN1, TCERG1L, OR7G2, STOML1, PSMG3, CD300LB, TCAF2, NPHS1, GNPNAT1, ABCC10, GLRA3, ERG28, LEMD1, SBF1, FAM167B,
PAWR, OPTN, LACTB, SEPTIN12, MANBA, SCX, IHH, KAT5, ZNF488, PAX9, PYCR1, MGAT5B, ZIC4, TBC1D9, JAK3, FNIP1, PZP, PLXDC1, DBNDD1, OVGP1, OCM2, ATXN7L3, HAPLN4, HEBP1, PITHD1,
LRRC61, GAN, ATG101, GIT2, ACTRT3, RHOF, LHFPL4, ANGPTL7, R3HDM4, RELL2, LOC100131170, RNF32, FLYWCH2, UBAP2, DNASE1L2, RORA, ANKRD20A9P, DUSP23, YPEL3, MICAL3, FAM168B, COL4A4, SFI1, DLK2, FAM219A,
PHETA1, EPS8L1, REG1A, LOC400943, ANO2, LINC00623, ARHGAP5-AS1, CES2, MRGPRX1, CAMK2B, LOC388955, PPP1R16A, NCALD, YKT6, GGH, LOC375196, SEPTIN7P9, PPP2R5D, FSTL4, CNKSR3, PIERCE2, SYNE3, HEMK1, KLHL36, PRR16,
PLXDC2, CLEC4D, TLN2, WFS1, LCE6A, STRC, EPHA6, TNRC18, CRYBA2, ARHGEF26, MAP6D1, LOC100130171, TRAK1, NRXN1, SYT15, CALCB, FHL2, NIBAN3, FSD1, MAP1LC3BP1, PPIL1, WASH3P, C2orf69, IZUMO4, PPP3R2,
PDP1, TRPM8, EPHB3, ILRUN, SOCS2, S100A6, RUFY3, DPYS, ZNF517, RUNDC3B, GUCA1B, RBMS3, PTPN3, MXRA5, BDNF, FSTL3, LOC100128979, ZIC2, ERMP1, PICALM, MAGEF1, ABCB10, ATP12A, CEP170P1, PRSS12,
WASHC2A, STAC, KRTAP12-3, SELENOO, TSPYL6, ST6GALNAC5, GUCY1A1, MBLAC1, APBA1, KRT18P55, LOC150519, FCHSD2, PLEKHA6, APOL5, RAB6B, MAPKAP1, CD47, SPIN3, CDKN2D, TRIM10, FAM90A27P, SYT13, SOCS3, MARCHF9, MYL12B,
TOM1L1, BOK, TPGS1, STMN1, CEP170B, CFAP144P1, SH3BP1, RHOBTB2, SH2D6, PPP1R27, FCHSD1, COMMD5, POLR1G, ZNF699, ATP6V0B, PINK1, PFKP, CYP4Z1, MYH15, SQSTM1, UBE2L3, FAM219B, CDK2AP2, MB, APOLD1,
FST, CDRT15P3, ERC2, IGFL2, DENND2A, SETDB2, DENND6B, ST6GALNAC6, ANKRD33, FLJ45079, HDHD3, ACTC1, GPX4, AIFM2, GJA5, AFMID, SPATA31C1, MYH8, PPID, MVK, NAT14, LGI4, SHANK3, PLAAT3, PPP1R1A,
RAB22A, NOD2, CLDN17, THAP8, RND1, COX4I2, PALM3, CMTM4, PPP2R5B, LOC730098, LARP1B, DCST2, IQCN, CPNE9, OAZ3, WDR1, NELFB, C1orf122, ARVCF, OR52H1, NT5DC2, PLPP2, TPM1, CFAP46, GTPBP3,
LOC344967, NPC1, NSUN5P2, REG1B, ZP1, AVL9, TPM3P9, ASB8, RTN2, ANKS3, LPCAT1, FAM171A1, ADAD1, TLE5, SEC14L4, CHST2, AP4S1, NCOA7, SMKR1, CYP2A13, NAP1L4, IMPDH1, SPTSSB, ADGRF4, ALG10B,
OLFM4, RXRB, DTNBP1, LINC00921, PYGL, ZMAT4, UBXN2A, CALB2, CHCHD6, ZKSCAN8, C2CD3, MOB3A, ZDHHC7, MLN, DONSON, KLHDC8A, ARHGEF16, ASMTL, RETREG2, PLA2G12A, KATNIP, OGFRL1, KCNK17, PPIP5K1, NUDT17,
LOC100128775, NUPR2, RP9P, TMEM41A, MED29, RGS3, FAM47B, IGFBP1, TYRO3, PIK3R3, ARMC2, SUSD5, NUCB1, ZFHX3, GRWD1, CASP12, UBP1, TRIM2, OPRL1, AP2M1, CDC42, TRIM7, WNT3, MOGAT1, RAP1GDS1,
SERPINA1, LOC339803, SLC35G2, SMURF1, KLHL13, FAM201A, TRIM74, MTA1, FAM161A, NSUN7, CEP104, STIMATE, SEMA4B, CLBA1, AGAP9, SAMD14, EXOC3L1, FBXW5, RPS6KA2, C2CD2, GNRHR, ARF5, CFAP61, PNPLA5, TMEM267,
FBXL22, LIMK2, FBXW10, MDS2, ZFAND2A, PEDS1, PIP5K1C, TBC1D13, ASPDH, CACNG4, TPTE2P1, ACOT7, ZNF843, ZDHHC8BP, NEFL, PTPRF, OR8K5, TEX35, FRAS1, LRFN1, PSORS1C1, AIPL1, RBMXL2, CPT1B, ME3,
ZFHX4, GPHA2, PF4V1, SEMA4F, DOC2A, LRRC37BP1, C4orf50, CAMK2N1, PMS2P4, TAPBP, GPR160, BRSK2, GCK, CPNE2, MTUS2, HRK, EFHC1, H1-8, LVRN, GK, RASL10B, ABHD17AP4, KLHDC9, GALNT3, DYNLT2B,
PCNX2, CMSS1, VGF, SPTLC2, TRIB3, FBXW4P1, BRD2, AKAP19, NCCRP1, SMTNL2, TUBG2, DPP6, MTMR9, LY6G5C, TK2, STARD4, DDX11L5, PBOV1, MPP7, TPRG1L, FRMPD2, PPP1R15A, LOC728175, LOC346329, RAC3,
PIP4K2B, RABAC1, ZFP28, KIF5A, TMEM232, GJB1, CLN8, DAB2IP, RINL, RPS6KA1, NPIPA3, NQO2, EIF2AK4, RIT2, SEC24B, NAA40, CDC34, ZAN, GABBR2, ASPSCR1, TLDC2, ITPA, TINCR, IFNGR2, TASP1,
ACKR2, LRRC28, CSNK1G2, THAP4, VHL, ANKS6, PCDH10, CPAMD8, RPS6KC1, ST8SIA2, ADRA1B, WNT10B, STMN3, PPDPF, FIG4, GUCY2GP, BRK1, DPM2, SLC25A19, DVL1, ARSG, GPX1P1, FAM114A1, L3MBTL2, CLIC5,
NRAS, MSMO1, SH3GLB2, DSTYK, GPR162, MESP2, NPR1, TNFRSF10A, MPND, S100A14, MRAS, ZIC5, LOC728100, SEPTIN6, WNT9B, NXPH1, USP24, TSGA10IP, ATP10A, C8orf82, SNX21, USP43, FAR2, STARD5, PKD1,
RAPGEF3, ZNF320, NLRP12, EVI5L, ANKMY1, LOC642131, MYO16, STRN4, KRTAP13-2, RREB1, DHRS2, SYAP1, UBASH3B, STOX2, GATD3, RCN3, LOC642441, KLHL22, ARL4A, TBX18, DPCD, NAALADL1, LINC00593, FAM149B1, ZER1,
CETP, PPL, TNFSF9, TJAP1, C3orf18, FDX2, DNASE1, TMEM240, SHISAL1, C20orf203, CDK18, TBC1D16, IL17RE, PPP1R26, HYDIN, GALNT12, ARHGAP22, TUBB2A, CPB1, FBXO27, NXNL2, NFE2L3, OLA1, KCTD4, NETO2,
CACNA1G, LOC400590, HID1, HOXA11, KHDRBS2, ZBTB45, UPRT, KLF1, ENO2, HPSE2, DPY19L2P4, SEC62, SMPD5, PDZD11, MVD, NR2F1-AS1, PCBP1, DEFB129, SLC23A2, PKP2, PLA2G12B, ADCY6, EIF4G3, NOCT, SAMD12,
GRM4, EZHIP, COMMD9, DKFZp434L192, PCOLCE, SLC25A23, OR2V2, ZIM2, DYNLT3, PPP2CA, PIP4P1, LOC100131564, SEPTIN14, ZFP2, CARD19, MYL7, LOC644172, KLLN, KCTD11, WDR87, METTL8, PKIA, DYRK3, RASSF1, PCLO,
TPSG1, KLF7, STAT4, PALM2AKAP2, PRXL2B, C12orf71, FAM184A, ZNF202, ANKRD19P, CD82, RCHY1, CYB561, GRAMD2A, GRM8, C3orf62, PDAP1, TRAPPC2L, NBDY, STMP1, CAPN10, PIGB, MARCHF11, PIP4K2C, MAP3K4, FAM131C,
RABGGTA, PRSS47P, NHLRC1, ARFRP1, GCC2, ZBTB4, MRPS34, RND2, HEBP2, TMEM191C, CHMP6, SCN9A, TACO1, RGS9, MEG3, TUBBP6, KCNH8, DHRS12, SHOX2, TOR1B, GUK1, HDAC6, ZCCHC17, CYP4F35P, VPS13B,
MORF4L1, GRM6, HTRA2, CPSF4, DUSP8, NDST3, ARG2, ZAR1L, GRIA4, CHMP2B, UBE2A, IL17RA, SPDYE5, CDSN, MCHR1, GAL3ST1, RAB3B, BCL7C, CENPS, DMKN, THBS3, GAP43, TRAF5, TMEM120A, PRXL2C,
CEACAM21, MAPT, GFPT1, MCRS1, IZUMO1, LSM11, ELAVL4, POU2AF2, GOLGA7B, KANSL3, SLC29A2, GNB2, CCDC85B, SPEG, EGFEM1P, NKIRAS2, CCL22, KIRREL1, ICA1, B3GAT1-DT, PHLDA3, SPATA4, KRTAP5-3, STMN4, SHF,
NBL1, RFPL1S, POU2F1, BEX2, KCNK10, CREB3, CRAT, ZC3H14, LPCAT4, OR5F1, SIMC1, CDK8, ANO1, FZD9, TXNRD3, PAQR4, MTURN, AP1B1, PAX2, GNA11, LY9, HECA, GYG2, STARD3, STK11IP,
PGM2L1, SGSM1, AKAP6, MAP7D2, DPF1, SCARF1, CCDC42, ELAPOR2, TMEM215, FAM13B, RILPL1, PEAR1, SEPHS1P1, PLEC, NGB, NUDT2, SLC29A4, KCTD21, FBN3, POPDC2, LOC100132249, NCAPH2, NANP, RBMY1A3P, WTIP,
ALKAL1, ZNF665, TPH2, DNAAF10, CT47B1, SLC22A15, RAP1GAP2, FNIP2, UBE2J2, PCK2, TMEM150C, GGT1, LDLR, EPB41L2, TRPM4, UGCG, RIMS3, REPS1, SYT17, DIS3L, AHNAK2, MS4A6E, FTH1P20, LRRC23, LGMN,
TCEAL6, FAM3A, ZC2HC1A, MTMR2, KRTAP5-2, PCTP, NFASC, SOWAHD, RALGPS1, ZIC1, ERGIC1, TOP6BL, INSYN2B, ITSN2, VDAC1P1, SHD, PSPH, LOC391722, LRRC40, ANKRD7, CGRRF1, ZC2HC1B, HOMER2, PALM, FIGNL2,
IL17C, CRK, GNAQ, NPEPPS, SASH1, POR, FOXN3-AS1, ACYP1, CUEDC1, LOC732272, PITPNM1, CALM1, CLK2P1, LRRN1, KIAA0232, CT55, IL26, ST6GALNAC3, NSG1, POLR3H, CYP21A2, UQCC6, RHOXF1, UBE2E3, DUSP22,
VCY, NMB, OTC, FARP1, CMTR1, PRSS16, PIAS3, UNC13D, LINC03122, CPTP, DGKE, NECAB2, FLYWCH1, TPPP, PACS2, XIRP1, RAB35, NLRP14, AARSD1, RAET1K, C2orf92, GPA33, LZTR1, ULBP1, PRRC2B,
VDAC3, GPR153, SCD, EFNB3, APBB1, UBE4B, ANTKMT, ULK4P3, RNF144A, MMD, RAB11FIP1, TAFA3, ZNF264, MAP1LC3A, TECPR1, CARD14, RAB10, ETNK2, RTN3, INIP, TRMT1L, LOC51145, MAPK3, ZFP69, SIX6,
CLASP2, C3orf70, C14orf132, AKAP13, TMEM91, LINC00442, MRPL44, TMUB1, WDR41, SLC41A2, TUBB1, AIG1, FAM81B, YIPF5, COMMD1, EXD3, PTGIS, CHLSN, TIMD4, LOC100131289, ADAM19, BEAN1, ACOXL, ODAPH, KIF17,
TRIM55, GPX1, SV2A, MAST4, TSLIG3C, DKK2, SLC75A1, PMS2, FBXO2, SMARCD3, ZNF862, RGS17, CAMK2D, MASP2, SLC13A1, OSBPL7, CNTROB, KLHL33, TCOF1, MATN1, LIN54, POLN, HABP4, LARP1, PRPH2,
SLMAP, SLC25A21-AS1, LGALS8-AS1, ZNF587, SSU72, DMPK, OR6B3, TONSL, MAP3K6, DNASE2B, PPP2R2D, SYN2, LOC100129616, C2orf76, XPA, HRH4, MUC21, FAT3, PIGA, CIB2, OC90, STUB1, LAMTOR2, FOXH1, RTL5,
FTCD, ACHE, TENM1, RASL11A, LOC646548, SLC66A1LP, CACNG7, ETV2, DR1, SPIRE2, RAB6D, NR0B2, GNAL, PRDM4, NOL7, LHFPL2, MAPK8IP2, PLCXD1, OR14I1, ASB4, CELA2B, REEP1, CGREF1, MAGI1, OR5H6,
ATP1B1, PLPPR3, LCMT1, ZC3HAV1L, WDR38, JRKL, CLDN22, SLC16A10, TTPAL, TOX3, LINC01126, APOC4, LGI3, DNAJC6, RCAN3
